GO term: glycoprotein endo-alpha-1,2-mannosidase activity
Species: Rattus norvegicus
Database: Gene Ontology annotations
Description: Catalysis of the hydrolysis of the terminal alpha-glucosyl-(1,3)-mannosyl unit from Glc-Man(9)-(GlcNAc)(2) oligosaccharide component of the glycoprotein produced in the Golgi membrane.
Identifier: GO:0004569
Parent terms: is a alpha-mannosidase activity
Aspect: molecular function
Evidence codes: IEA electronic annotation; ISO sequence orthology

Genes annotated directly (1):
- Manea (mannosidase, endo-alpha): enables, IEA; ISO
